Disease: neurodevelopmental disorder with growth impairment, quadriparesis, and poor or absent speech
Species: Drosophila melanogaster
Database: Alliance of Genome Resources disease annotations
Description: An autosomal recessive intellectual developmental disorder characterized by global developmental delay, delayed walking or inability to walk, moderate to profoundly impaired intellectual development with poor or absent speech, and poor overall growth, often with microcephaly that has material basis in homozygous mutation in the INPP4A gene gene on chromosome 2q11.
Identifier: DOID:0070811
Synonyms: NEDGQS
Parent terms: is a autosomal recessive intellectual developmental disorder; is a speech disorder
Evidence codes: IEA electronic annotation

Associated genes (1):
- CG42271 (uncharacterized protein): implicated via orthology, IEA based on INPP4A (Hsa)
